Transcription factor: AKAP8 (A-kinase anchoring protein 8)
Species: Homo sapiens
Database: ChEA3 tissue library, upper GI
Content: genes co-expressed with the factor in samples of this tissue

Co-expressed genes (300):
RPL21P136, RP11-1267H10.2, GLRB, RAB8B, PRDM12, NOP56P1, SPACA7, CTXN3, HNRNPA3P4, RP11-290L7.3, RP11-279E1.1, WI2-2373I1.1, P2RY4, PPIAP13, LARP1BP3, RPS7P7, MTATP6P3, FAM218A, RP11-466F5.9, AC006195.2, PGM5P4, Z83313.1, RPL17P3, RPL30P3, AC011742.5,
USP9YP12, SNRPD2P1, RPS3AP23, RP11-45P15.2, VN1R82P, RPS18P6, XTBD1, ADGRF5P1, RP11-508N12.3, FAM9B, JSRP1, EEF1A1P30, CTC-303L1.1, NT5C3AP1, LL0XNC01-116E7.5, LDLRAD4, ANKHD1-EIF4EBP3, TNN, EEF1B2P4, RPSAP10, C18orf63, EPSTI1, NEDD1, RPL14P3, SETP9,
AC005019.2, HEXB, CTC-209L16.1, PRELID1P1, EEF1A1P17, CCR12P, U40455.1, AC005189.6, RPS4XP4, LRFN1, CT45A2, PCDHB15, EEF1B2P3, RGS20, RP11-341D18.6, TERF2, POLR2C, ZNF469, HSPE1P9, RPL7AP8, RPL12P10, RP11-385J1.3, RPL7AP33, RP11-468H14.1, RP11-526K21.2,
RPL21P39, ASB12, SHOX2, AC006445.7, SPG21, EGFEM1P, GABRB1, RP11-267M23.6, RP11-550F7.1, CCT4, USP9YP30, FAM216A, FTH1P15, EEF1A1P8, SUPT20HL2, TMEM41A, RP11-159H22.1, CCT4P2, TSPYL4, GINS1, PHB1P10, VKORC1, GPR179, RP11-804H8.5, AC090804.1,
RP11-101E5.7, HNF4GP1, DACT1, RP13-585F24.1, DCLRE1B, GABRR3, RP11-122G18.7, CRTAC1, EIF4EBP1, SLITRK3, RPS2P46, JPH4, RP11-723O4.6, RPL36P18, DPF1, RP3-423B22.5, GS1-124K5.2, CTB-31N19.4, RP11-6K23.1, WDR75, COLGALT1, SLCO3A1, KLF2, RPS8P10, RP11-983G14.3,
C19orf84, CATSPER3, DAGLB, IMPACT, SLC67A1-AS, CTAGE7P, ODR4, GPR21, AC003989.3, KIAA0930, ANKDD1A, OGFR, MSL3, AC091654.7, NRBF2P4, RPL31P54, TAMALIN, RPL37P2, RP11-40H20.5, TUBGCP2, RPL23AP96, TRAV39, ARL4AP2, ENTPD2, RBM17P3,
MTERF3, PEDS1-UBE2V1, POU4F2, SLC39A3, CEBPB, GARIN6, RP11-144L1.8, NKRF, RP11-152F13.10, CD200R1, RP11-476B13.2, CLVS1, CD72, C1orf198, HNRNPA1P16, LFNG, BMS1P16, PLK5, AC009091.1, NFIL3, RP13-395E19.4, KCNK10, B4GALNT4, RCBTB1, CDV3,
RANBP10, ATP23, MYADML, ZNF263, USP29, PDE9A, FAM20C, TMUB1, KIF26A, WDR4, RPL7P19, PIWIL3, XRCC4, ERCC3, RPL30P12, CXCR5, SHISAL2B, TMEM108, ITPKB, FST, COX6CP17, PDE1C, ABHD8, RP11-343H5.4, RPL31P28,
ST13P10, RP11-492I2.1, AC079834.1, RPL12P23, AP000866.1, AC004453.8, RP11-267J23.1, CYP51A1P3, ASAP2, AC002366.3, AOX3P, SLC29A1, CARD16, DDX31, GABRB3, TMPRSS15, C17orf58, AC090602.2, RP11-577H5.5, RPF2, SNRNP48, NOL11, PAX4, HLA-DPB1, MAPKAPK3,
THBS2, SLC6A2, TRMT2B, POLK, UCHL5, LILRA2, BRI3BPP1, AC104634.3, RPL12P44, SKINT1L, RP11-480N24.4, BORCS5, RBMS2, RP11-597G23.1, UBE2QL1, GNA14, OR7E36P, FJX1, PPM1D, RPL21P1, CCR2, CUX2, FAH, RALBP1, RP11-386M24.4,
ZNF623, HLA-DRB3, ARL14EP, HS1BP3, RP3-393E18.1, SMARCA1, AC005363.9, ZNF534, ZNF438, GNG7, LRRC57, RP11-388B24.4, GNB3, GLIPR1, HOXA7, RP11-567M21.3, RPL12P16, RP11-756P10.3, FUT2BP, LSMEM1, RP11-3K24.1, IL40, CTD-2290C23.2, ETFRF1, ADGRL1,
CES1P1, GRAPL, CMIP, KAT8, CTD-2666L21.2, TSSC2, FTH1P3, SLC23A1, COL9A1, PWP2, SEPHS2, RAD21L1, SPTSSA, TPT1P10, NSMAF, RP11-330L19.2, DNTTIP1, RPS3AP26, RPS2P48, PTPRC, ZNF681, GS1-184P14.2, INTS9, HSPA8P18, RPL5P3
